PAPSS2
Homo sapiens, miEAA, NPInter mature

microRNAs (20):
- hsa-miR-1207-3p
- hsa-miR-138-2-3p
- hsa-miR-185-3p
- hsa-miR-2355-5p
- hsa-miR-3123
- hsa-miR-3145-3p
- hsa-miR-3183
- hsa-miR-320a-3p
- hsa-miR-320b
- hsa-miR-320c
- hsa-miR-320d
- hsa-miR-320e
- hsa-miR-324-3p
- hsa-miR-338-3p
- hsa-miR-4306
- hsa-miR-449b-3p
- hsa-miR-545-3p
- hsa-miR-634
- hsa-miR-665
- hsa-miR-9-3p
